Organism: Mus musculus
Source: miEAA, miRWalk GO mature

microRNAs (1):
mmu-miR-470-5p

microRNA set: GO0030718 germ line stem cell maintenance
